Organism: Homo sapiens
Source: Harmonizome dataset GDSC Cell Line Gene Expression Profiles
Set type: cell line
Association: gene-cell line associations by differential expression of gene across cell lines
Measurement: gene expression by microarray

High expression (239):
TM6SF1, PRCC, IL22, TANK, SLA, COLQ, NTRK1, PDE4DIP, SH2D2A, ISG20L2, ARAP2, HCK, ANP32E, NUBP1, PLA2G2D, KDM4C, SBNO2, DMRT1, AQP9, CMAHP, PRF1, ITGA4, CEP68, ARHGEF10, SIRPG,
NBPF10, DGKG, CDC42SE1, IL18RAP, SMG1, STAT1, CLEC16A, HSD11B1, IRF5, TNFRSF8, GALNT10, NINJ2, PGAP1, SLC12A8, BMAL1, ALDOC, CARD8, PPP2R2B, HLA-DQB2, TMEM50A, GZMA, GZMB, PGS1, MSRB2, BCL3,
SOCS1, FURIN, ALK, RCAN2, CRTAC1, SP140, TMPRSS3, NRIP3, CD226, GNLY, HMHB1, ANKRD28, FUT7, FLJ42627, KBTBD11, MRPL9, NPHP4, GPLD1, GALNT2, CASP6, NOD2, IL26, SCNM1, CIITA, MTERF4,
HTR6, CFI, IL1R2, CACNA2D2, WDFY3, SLAMF8, CD160, ITGAX, STX11, RFX5, APH1A, CACNA2D3, INSL3, PRPF3, BATF3, FASLG, SOCS3, LRP12, GPR85, IL2RA, IL1R1, MICOS10P1, SERTAD2, IL2RB, GRM1,
CST7, GPR183, SAE1, DRC9, ROR2, GLYR1, PMAIP1, ACP2, HDGF, TARS2, RORA, ENSA, CSF1R, CD4, TIAM1, GAS1, SQOR, COMMD3, MC1R, EXOC2, KCTD5, NKG7, CD300C, PLIN3, TMPRSS11D,
NOTCH2NLA, HLA-DQA1, TLE3, TANC2, PHF11, MCL1, NARF, RORC, CD47, TCN2, THPO, HDC, STAT4, TNS3, CLU, HLA-DMA, IL4R, USP32, FBXL4, PSTPIP1, FEM1C, NR3C2, RAB33A, PRDM1, LIMD1,
SNRPD2, CLDN14, ZNF200, IPCEF1, THUMPD1, FAM50B, LEPROT, ASXL1, ARID5A, SERPINA1, LARS2, ALB, CREBBP, RGS14, VPS37A, MKNK1, TIMP1, HLA-DOA, NFIL3, CBLB, GLB1, BIRC3, KLRD1, CACNA1C, PARP4,
IL1RAP, ZBED2, ABCD2, SLC25A12, LBP, HLA-DRA, HLA-DRB1, ST3GAL1, GVINP1, PFKFB3, HSD3B2, RAB27A, RYR2, ANKRD10, YIPF1, PPP1R7, TDRKH, PTPRN2, MYD88, CD74, MYBPC2, KCNQ1DN, CYP21A2, ARHGAP15, RNASE2,
VPS72, MMP12, JUNB, TRAPPC6A, CASP8, STAT3, TRADD, PKIG, RALGDS, HLA-DQB1, SLC27A2, HAL, HLA-DPB1, NCALD, PLXNC1, SIM1, IRF4, TENM4, CCR7, LCP1, ADPGK, TEAD3, POGZ, HRH1, CD93,
CHSY1, MGAT2, SLC2A3, GGT1, PRG2, ADAM19, NABP1, TPM4, LOC81691, LRRC36, ATP2B4, RNF144A, HSDL2, ZNF263

Low expression (300):
TMEM97, TCF7L2, CCT3, EI24, PDXK, INTS3, MTX1, SQLE, RPP21, TXNRD3, MCCC1, WASF1, PHGDH, CAMSAP2, MICAL3, ZCCHC14, ZFP36L2, ST7, ZNF136, CNNM2, SSR2, LGMN, LHFPL6, PCGF2, UNC13B,
ZNF202, FBXO22, ZNF280A, SMG5, ERCC6, DAG1, FGD1, BID, RND3, FLAD1, DHODH, NLE1, FSTL3, CDK5RAP1, ATP5MG, TEX15, USP6NL, FRMD4A, GNG12, TBC1D1, NDUFS2, SEMA4G, IRS2, ZNF606, PPRC1,
EPS8, CDK14, SC5D, HIP1R, SEPTIN11, VASH1, VPS37B, MAPK7, PPP2R3B, ZNF20, SLC2A8, MSTO1, IGSF3, KCNJ2, SH3GL3, ZNF137P, ENTPD7, PLCE1, TBX6, ZNF473, PTH2R, RRAGD, GPR157, FDX1, GRIN2B,
MMRN2, MANSC1, CDK2AP1, DAP3, IL1B, IKZF5, TCTA, MPRIP, BAHCC1, CTNNBIP1, ACVR1B, MATN2, TAF6L, ULBP2, PICK1, ISOC2, CNN3, SH3BP4, RBPJ, MMP9, KAT6B, NEO1, ACTN2, GPRASP1, SEC61G,
ZNF573, CELF3, EXPH5, GNAT3, NPM3, FERMT2, MLYCD, PTK2, GALNT12, AHCY, SWAP70, COL21A1, KCNH2, LANCL2, ZNF232, ATP10A, KDELR1, SLC25A44, MGA, CENPQ, NFKBIL1, KDELR3, GCKR, KDM4D, MFN1,
NECTIN3, PPP2R1A, PLCH2, ZNF74, PLXNA3, ZIC3, GNA11, MEIS1, MYH10, RABGAP1L, OCRL, CHPT1, AHSG, H1-0, MAGEA5P, COTL1, SMAD1, MAN2A1, PACSIN3, CEP164, TMEM11, PHEX, MRPS16, STOML1, NECAB2,
ZNF419, RAB31, LAMB2, PIK3CD, ZNF32, EPHA2, PLPP2, TRIM25, PIAS2, UBIAD1, ZNF225, HK2, CDR1, HOMER2, EPHX3, MOCS2, MEIS2, ZNHIT2, SPTLC2, STAM, ASAP3, ZNF44, MRM3, CYBB, AFAP1,
PALLD, THAP9, GPR37, HIGD1B, CLPB, OXR1, MTMR12, BCL7A, DOCK4, NIT1, ADGRG6, CLCN4, EDIL3, POLR1F, PPT2, EGLN1, DRG2, PARVA, FLG, EPHB2, HS3ST2, USP46, TIMM8B, PRSS8, SCML2,
DBNDD1, GCLC, CSE1L, GALNT7, UFC1, ZNF516, BNC2, CYB5R2, ZNF235, MTAP, COL9A3, RBCK1, DSCR4, ZNF14, TRMT9B, CXCL6, TSC22D1, REM1, ANKRD1, LRP6, FUT4, FGR, TNNT1, RAI14, MRPL48,
SERPINI2, ADAM15, MTG1, VDAC2, ICE2, CCL22, KAZALD1, NDEL1, MATN3, TLCD3A, GPRC5C, KCNJ16, TMEM45A, CSF1, GABRB2, MAGI2, HMGB3, SLC1A7, DDX10, DIAPH3, TESC, ZFHX3, MAP4K2, QRSL1, GRM6,
OR7E47P, PLS3, IVNS1ABP, DDX50, GRM5, MORC4, TAF7, PTS, GNAS, EIF2B3, APOBEC3A, LSM4, INHA, PADI2, NCLN, TBC1D17, TRIM2, MMP10, COX7A2, THAP7, SERPINB4, HRH3, TWNK, INPP5A, CYP2C9,
ACE2, KLHL18, NFRKB, MFAP3L, NR2F2, ANKRD26, HOXC11, ESS2, SMO, ZNF329, ATP1B1, AGMAT, MNS1, PCDHB6, TLE1, PANX1, RRP12, OR2S2, EMG1, DNAAF11, COPS7A, SAP130, THBS3, WASF3, KLHL29

Gene set: KARPAS-299
